# PIRENOXINE

Organism: Homo sapiens
Source: DGIdb

Targets (4):
- POLK (DNA polymerase kappa): DTC
- MEN1 (menin 1): DTC
- KMT2A (lysine methyltransferase 2A): DTC
- GLS (glutaminase): DTC
